Organism: Homo sapiens
Source: Enrichr library ENCODE TF ChIP-seq 2015
Set type: target genes near binding peaks of a transcription factor in ChIP experiments
Resource: http://genome.ucsc.edu/ENCODE/downloads.html

Genes (1712):
AAAS AAGAB AAR2 AARS1 AASDH AATF ABCA11P ABCA17P ABCD4 ABHD10 ABHD17B ABT1 ACAD10 ACBD3 ACBD5 ACOT8 ACP2 ADAR ADAT1 ADAT2 ADPGK ADPRM ADPRS ADSL ADSS2
AFG2A AFG2B AFMID AGBL2 AGBL3 AGGF1 AIRIM AKAP10 AKAP8 AKR1B1 ALAS1 ALCAM ALDH4A1 ALDH7A1 ALG10 ALG10B ALG13 ALKBH1 ALKBH2 ALKBH3 ALKBH6 AMDHD2 AMN1 AMOTL2 AMZ2P1
ANAPC11 ANAPC15 ANAPC16 ANAPC2 ANKFY1 ANKRA2 ANKRD1 ANKRD13C ANKZF1 ANO8 ANP32E ANXA2R ANXA4 AP1G1 AP2B1 AP2M1 AP3B1 AP4E1 AP5S1 API5 APOE APTX AQR AREL1 ARF4
ARFGAP3 ARHGAP1 ARHGAP24 ARHGAP27 ARL14EP ARL6IP4 ARMC1 ARPC3 ARPP19 ARRDC2 ARRDC3 ASB3 ASB8 ASH2L ATAD2 ATAD2B ATAD5 ATF6 ATF7 ATG101 ATG16L1 ATG4C ATG5 ATG9A ATL3
ATN1 ATP5F1E ATP5MF ATP5MF-PTCD1 ATP5MK ATP6V0D1 ATP6V1D ATPAF2 ATR AURKAIP1 AXDND1 AZIN1 B2M B3GAT3 B9D2 BACC1 BANF1 BBS10 BCAP29 BCAT2 BCDIN3D BCLAF1 BDP1 BECN1 BICDL3P
BIRC3 BIRC6 BLCAP BLOC1S1 BLOC1S1-RDH5 BMS1P4 BNIP1 BNIP3L BOD1L1 BORCS7 BORCS7-ASMT BPNT1 BRAP BRCA1 BRF2 BRICD5 BRIX1 BRK1 BSCL2 BTD BUB3 BUD13 BUD31 BYSL C10orf88
C11ORF48 C12orf60 C16orf46 C17orf75 C18ORF21 C19orf53 C1orf35 C1orf74 C2CD5 C3 C3orf38 C5orf34 C6orf120 C7orf25 C8orf82 C9orf40 CA11 CACYBP CALCOCO1 CALM1 CALM2 CAMTA2 CAND1 CAPN12 CAPNS1
CAVIN1 CBLL1 CCDC121 CCDC138 CCDC174 CCDC191 CCDC34 CCDC47 CCDC86 CCDC88A CCDC9 CCN1 CCNA2 CCNB2 CCNC CCND1 CCNDBP1 CCNI CCNK CCNT2 CCT2 CCT3 CCT6B CD109 CD55
CD68 CDC26 CDC37L1 CDC6 CDC73 CDCA5 CDCA7L CDK1 CDK10 CDK11A CDK11B CDK12 CDK4 CDK5 CDK5RAP1 CDK5RAP3 CDK7 CDKL3 CENPH CENPK CENPL CENPO CENPP CENPU CEP290
CEP63 CERT1 CES2 CFAP20 CFAP298 CFL1 CFL1P1 CGGBP1 CHAC2 CHCHD2 CHD8 CHTOP CHUK CIAO2B CIAPIN1 CITED2 CKS1B CLHC1 CLIC3 CLU CMSS1 CNNM1 CNPY4 CNST CNTNAP1
COA1 COA3 COA4 COA5 COA6 COASY COG8 COMMD2 COMMD4 COPB1 COPS2 COPS4 COQ10A COQ10B COQ3 COQ4 COQ7 COQ9 COX10 COX11 COX16 COX18 COX7A2 COX8A CPT1C
CRADD CRBN CRCP CREBL2 CREBZF CREM CRLS1 CSF1 CSNK2A1 CSRNP2 CSTF1 CSTF2T CSTF3 CTDSPL2 CTNNB1 CTNS CTPS1 CTR9 CTU1 CUEDC1 CUL4A CUL7 CWC25 CXCL5 CXorf38
CYB561A3 CYB5B CYBA CYCS CYP2R1 CYP51A1 CYREN CYRIB CYTH2 DARS2 DAZAP2 DBI DCAF10 DCAF7 DCAKD DCLRE1B DCP1A DCP2 DCTN5 DDX1 DDX18 DDX19A DDX21 DDX41 DDX46
DDX47 DDX49 DDX5 DDX55 DDX59 DEDD2 DENR DGUOK DHX33 DHX36 DHX38 DHX8 DHX9 DIAPH1 DIDO1 DIMT1 DKK1 DLST DMAC2 DMAP1 DMTF1 DNAJC14 DNAJC2 DNAJC25 DNAJC25-GNG10
DNAJC27 DNAJC27-AS1 DNMT1 DOLK DPAGT1 DPH3 DPH7 DPM3 DPP9 DPY19L4 DPY30 DR1 DRC4 DSTYK DTL DTWD1 DUS1L DUS2 DUSP12 DVL2 DXO DYNC2I2 DYNLRB1 DYRK1B DZANK1
DZIP3 E4F1 EAF1 EARS2 ECD EEF1A1 EEF1AKMT1 EEF2 EFCAB12 EFCAB7 EGOT EIF1AD EIF1B EIF2A EIF2B1 EIF2B3 EIF3E EIF3G EIF3K EIF3M EIF4A2 EIF4A3 EIF4E2 EIF4EBP3 EIF4G2
EIF5A EIF6 EIPR1 ELAC2 ELOVL6 ELP3 EMC3 EMC7 EME1 EME2 EMP1 ENC1 ENDOV ENTR1 ENY2 EPCIP-AS1 ERCC1 ERCC3 ERCC5 ERI2 ERLIN1 ERLIN2 ESF1 ESYT1 ETF1
ETFA EXD2 EXD3 EXO1 EXOC7 EXOG EXOSC3 EXOSC4 EXOSC6 EXOSC8 EXTL2 FAABTP FAAP24 FADD FAF1 FAHD1 FAM131A FAM149B1 FAM151B FAM161B FAM219B FAM227B FAM43A FANCA FANCD2
FANCG FANCI FANCL FARSB FASTKD4 FAU FBF1 FBL FBXL5 FBXL6 FBXO22 FBXO28 FBXO46 FBXW11 FBXW2 FBXW5 FBXW8 FBXW9 FCF1 FDPS FDX2 FGA FIGN FKBP1A FKBP1A-SDCBP2
FKBP3 FKTN FLCN FLJ33065 FLJ40852 FLRT3 FNTA FOSL1 FOXA2 FRA10AC1 FSCN1 FUNDC2 FUZ G3BP2 G6PC3 GABPB1 GALK2 GANAB GARS1 GATAD1 GATC GATD3 GBA1 GCC2 GDAP1
GDF15 GEMIN4 GEMIN6 GFM1 GFM2 GFOD2 GGA1 GGA2 GGCX GGN GID4 GIN1 GINS1 GINS3 GLA GLE1 GLOD4 GLS GMPPB GON4L GORAB GOSR1 GOSR2 GPATCH11 GPATCH4
GPN3 GPR39 GPRC5A GPX1 GRN GRPEL2 GRWD1 GSS GSTCD GSTO2 GSTP1 GTF2A1 GTF2A2 GTF2B GTF2E1 GTF2H1 GTF2H3 GTF3C3 GTPBP10 GTPBP3 GTPBP4 GUSBP1 H2AC11 H2AC12 H2AC17
H2AX H2AZ1 H2BC11 H2BC18 H3C10 H4C9 HACL1 HADHA HADHB HAGH HAP1 HAPLN3 HARS1 HARS2 HASPIN HAX1 HCFC1 HCFC2 HCG25 HDHD2 HEATR1 HELQ HEMK1 HEXA HEXA-AS1
HIF1AN HIGD2A HIGD2B HIKESHI HILPDA HINT2 HINT3 HLTF HMBS HMG20A HMGXB3 HMGXB4 HNRNPA0 HNRNPH2 HNRNPH3 HOXA5 HOXC13 HPS3 HROB HSPA4 HSPA5 HSPA9 HSPE1 HSPE1-MOB4 HUS1
HYCC2 IARS1 IDH3B IDI1 IER2 IER3 IER5 IFI35 IFT20 IFT38 IFT56 IFT70A IFT70B IFTAP IGHMBP2 IKBKG IL11 IL11RA IL32 ILK IMMT IMP4 IMPA1 ING4 INO80B
INO80B-WBP1 INO80C INO80D INPP5E INTS1 INTS10 INTS12 INTS5 INTS6 IPO11 IPO4 IPO9 IQCH IRF9 ITFG2 ITGB3BP JADE1 JMJD4 JPX JTB JUNB KANSL3 KAT2A KAT7 KAT8
KBTBD4 KCTD10 KCTD5 KDM4C KDM5A KDM5C KHDC4 KIAA0586 KIAA0825 KIF11 KIF18B KIF20B KIF23 KIF2C KIFBP KLF10 KLHDC4 KLHL12 KLHL20 KRR1 KRTCAP2 KTI12 LACTB LACTB2 LAMP1
LAMTOR1 LAMTOR2 LAPTM4A LARP4 LARS1 LARS2 LDHA LETMD1 LIG3 LINC00467 LINC00473 LINC01547 LINC01816 LINS1 LIPT1 LLPH LMCD1 LMNB1 LOC100128126 LOC100128164 LOC100129794 LOC100130581 LOC100131067 LOC100131496 LOC100131564
LOC100132356 LOC100133315 LOC100134713 LOC100216001 LOC100268168 LOC100288428 LOC100294362 LOC100379224 LOC100505676 LOC100505783 LOC100505876 LOC100506668 LOC100506713 LOC100506939 LOC100507266 LOC100507300 LOC100507564 LOC100859930 LOC147727 LOC155060 LOC201651 LOC283089 LOC338739 LOC340037 LOC387723
LOC401980 LOC439990 LOC440356 LOC643770 LOC644714 LOC652276 LOC728558 LOC728613 LOC729013 LOC730091 LOC81691 LPCAT3 LPP LRCH3 LRCH4 LRPPRC LRRC46 LRRC47 LRRC58 LRRC59 LSG1 LSM11 LSM3 LTO1 LUC7L3
LYSMD1 MAGOH MAGOHB MAK16 MALSU1 MAML3 MAPK1IP1L MAPK7 MAPKAP1 MAPKBP1 MARCHF8 MARS1 MATCAP2 MBTPS2 MCCC2 MCEE MCRS1 MDC1 MDH2 MDM4 MEAK7 MED11 MED18 MED20 MED22
MED23 METAP2 METTL1 METTL16 METTL18 METTL25 METTL2A METTL2B METTL3 METTL6 MFAP3 MFN1 MGC72080 MGME1 MGST3 MIDN MINDY2 MIR193B MIR3175 MIR3188 MIR320A MIR3676 MIR3928 MIR3936 MIR423
MIR4470 MIR4519 MIR4521 MIR4651 MIR4754 MIR632 MIS12 MIS18A MITD1 MLF2 MLX MMADHC MOCS3 MOGS MPHOSPH10 MPI MPLKIP MRC2 MRM2 MRM3 MRNIP MRPL1 MRPL10 MRPL16 MRPL21
MRPL24 MRPL27 MRPL28 MRPL3 MRPL30 MRPL33 MRPL34 MRPL35 MRPL38 MRPL40 MRPL43 MRPL44 MRPL45 MRPL48 MRPL49 MRPL50 MRPL58 MRPS10 MRPS14 MRPS15 MRPS16 MRPS17 MRPS18C MRPS21 MRPS25
MRPS27 MRPS28 MRPS31 MRPS33 MRPS34 MRPS35 MRPS7 MTERF1 MTERF4 MTF1 MTF2 MTMR14 MTMR9 MTO1 MTR MTREX MTRF1 MTRF1L MUL1 MXI1 MYBBP1A MYLK-AS1 MYOF NAA20 NAA38
NABP1 NAGK NAGLU NAGPA NAMPT NANP NAPA NAPRT NARF NBR2 NCBP1 NCSTN NDOR1 NDRG1 NDST2 NDUFA1 NDUFA12 NDUFA13 NDUFAB1 NDUFAF1 NDUFAF4 NDUFAF5 NDUFB1 NDUFB3 NDUFB7
NDUFB9 NDUFS3 NECAP1 NECAP2 NEK10 NEK9 NEU3 NFE2L1 NFE2L2 NFKBIA NFX1 NGLY1 NIF3L1 NIT1 NKAP NKAPD1 NKAPP1 NLE1 NLRX1 NMB NME1 NME1-NME2 NMNAT1 NOC3L NOL11
NOL12 NOL6 NOL8 NOLC1 NOP2 NOP58 NOSIP NOTCH2NLA NPLOC4 NPM3 NQO1 NR1H2 NR2C1 NSL1 NSMCE1 NSMCE2 NSRP1 NSUN5 NUBP1 NUBP2 NUCLEOLIN NUDCD1 NUDCD3 NUDT1 NUDT16L1
NUDT17 NUDT5 NUDT6 NUDT9 NUF2 NUFIP2 NUP107 NUP155 NUP188 NUP42 NUP54 NXF1 ODR4 OGG1 OGT OPA1 ORMDL1 ORMDL2 OSER1 OSGIN2 OST4 OXLD1 OXNAD1 OXSM P4HTM
PA2G4 PAAF1 PABPC1 PABPC1L PALB2 PANX1 PARL PAXBP1 PCED1A PCID2 PCM1 PCNA-AS1 PCNP PCNX4 PDCD11 PDCD2L PDCD6IP PDCD7 PDLIM7 PEMT PEX11B PEX12 PEX19 PEX3 PFAS
PFDN2 PFDN5 PGAM2 PGBD4 PGGT1B PGS1 PHAX PHB2 PHF23 PHRF1 PIGC PIGG PIGL PIGM PIH1D1 PIH1D2 PILRB PIM2 PJVK PKM PLD3 PLEKHM3 PLPP5 PLS1 PMPCA
PMVK PNN PNPLA4 PNPLA6 PNPO PNPT1 POGLUT1 POLA2 POLD3 POLDIP2 POLK POLR1C POLR1F POLR1H POLR2A POLR2C POLR2H POLR2M POLR3A POLR3C POLR3D POLR3F POM121C PON2 POP4
POP5 POR PPCDC PPIG PPP1R12A PPP1R3C PPP2R3C PPP6C PPWD1 PRAF2 PRCC PREB PREPL PRKAB1 PRKRIP1 PRMT3 PRORSD1P PRPF18 PRPF3 PRPF31 PRPF4 PRPF8 PRPSAP1 PRR13 PRRC2C
PSAT1 PSEN1 PSMA3-AS1 PSMA4 PSMA6 PSMB7 PSMC2 PSMC3 PSMC4 PSMC5 PSMC6 PSMD11 PSMD13 PSMD3 PSMD6 PSMD7 PSMD9 PSMG3-AS1 PTCD2 PTGR2 PTGS2 PTMA PTP4A1 PTPN11 PTPN4
PTRH2 PUF60 PUM3 PUS1 PWWP2A PYCR2 PYGO2 QTRT2 R3HCC1L RAB2B RABEPK RABGEF1 RABGGTB RABIF RACK1 RAD1 RAD18 RAD23A RAD23B RAD50 RAD51AP1 RAD51C RAD9A RAF1 RAMAC
RANBP2 RANGRF RARS1 RBM14 RBM14-RBM4 RBM18 RBM25 RBM28 RBM34 RBM45 RBM48 RBM4B RBM8A RBSN RECQL REL RELB REXO4 RFWD3 RFX5 RFXANK RGS5 RHBDD1 RIC8A RIF1
RIMOC1 RIN1 RINT1 RIT1 RMP64 RNASEH1 RNASEH1-DT RNASEK RNASEK-C17orf49 RND1 RND3 RNF113A RNF121 RNF123 RNF145 RNF167 RNF185 RNF207 RNF216 RNF216P1 RNF25 RNF34 RNFT2 RNU11 RNU12
RNU4ATAC RPE RPIA RPL10A RPL11 RPL13 RPL18 RPL19 RPL21 RPL21P28 RPL22 RPL22L1 RPL26L1 RPL29 RPL3 RPL34 RPL35 RPL35A RPL36A RPL36A-HNRNPH2 RPL36AL RPL37A RPL4 RPL5 RPL7A
RPL9 RPLP1 RPPH1 RPRD1B RPS11 RPS15 RPS2 RPS20 RPS21 RPS24 RPS25 RPS26 RPS27 RPS3A RPS6 RPS6KB2 RPS7 RRAGA RRM1 RRP15 RRP7BP RRP8 RRS1 RSL24D1 RSPH3
RSRC1 RSRC2 RSRP1 RTF2 RTTN RUSC2 RUSF1 RUVBL1 S100A13 SAAL1 SAC3D1 SAP30BP SAR1B SASS6 SAT1 SCAF1 SCAMP3 SCARNA2 SCNM1 SCO1 SDAD1 SDHAF1 SEC13 SEC14L1 SEC22B
SEC23IP SEC62 SECISBP2 SELENOH SELENOT SELENOW SENP7 SEPTIN2 SERP1 SETD1A SETD6 SF1 SF3A3 SF3B1 SF3B3 SF3B5 SFPQ SFXN5 SGF29 SGSM3 SHARPIN SHC1 SHLD1 SIRT4 SKIC8
SKIDA1 SLC25A16 SLC25A32 SLC25A51 SLC30A5 SLC30A6 SLC33A1 SLC35A1 SLC35A5 SLC35E3 SLC38A6 SLC39A11 SLC39A3 SLC39A9 SLC45A4 SLC4A2 SLC52A2 SLC9B1 SLF1 SLIRP SLTM SLX9 SMARCD2 SMC1A SMC4
SMG5 SMG8 SMIM15 SMIM26 SNF8 SNHG11 SNHG12 SNHG20 SNHG32 SNHG5 SNHG6 SNHG7 SNHG8 SNHG9 SNORA67 SNORD24 SNRNP200 SNRNP27 SNRPA SNRPB2 SNRPE SNU13 SNX11 SNX14 SNX16
SOCS4 SOX4 SP2 SP3 SPAG4 SPAG8 SPCS2 SPEF1 SPNS1 SPOUT1 SPRTN SPRY4 SPRYD4 SPTLC1 SREK1IP1 SRFBP1 SRI SRP19 SRP9 SRPRA SRSF3 SRSF4 SRSF6 SSBP1 SSBP2
SSNA1 SSU72 STAG3L4 STAT1 STK11IP STK36 STMP1 STOML2 STRAP STX16 STX16-NPEPL1 STX18 STXBP3 STXBP4 STYXL1 SUCLG1 SUMF1 SUMF2 SUPT7L SURF6 SWT1 SYAP1 SYCE2 SYF2 SYMPK
SYNRG TAB1 TACO1 TAF12 TAF13 TAF1C TAF2 TAF5 TAF6L TAF7 TAMM41 TARDBP TARS2 TATDN1 TATDN3 TBC1D12 TBC1D15 TBC1D19 TBC1D23 TBCD TBCE TBL1X TDG TEFM TEN1
TEN1-CDK3 TENT2 TFAM TFAP4 TFB2M TFIP11 TFPI2 TFRC TGFBR2 THADA THAP1 THAP8 THOC1 THOC2 THSD1P1 THUMPD1 THUMPD3 TIA1 TIAL1 TICRR TIGD1 TIGD7 TIMM10 TIMM17A TIMM22
TIMM29 TIMM44 TIMM9 TIMMDC1 TIPIN TIPRL TK1 TM2D3 TM9SF4 TMA16 TMBIM6 TMCO1 TMCO6 TMED2 TMEM102 TMEM106B TMEM128 TMEM132A TMEM134 TMEM147 TMEM14B TMEM14C TMEM167B TMEM18 TMEM203
TMEM208 TMEM209 TMEM214 TMEM216 TMEM222 TMEM223 TMEM230 TMEM267 TMEM39A TMEM69 TMEM79 TMPO TMSB10 TMTC3 TMUB2 TMX2 TMX2-CTNND1 TNFAIP1 TOB2 TOMM20 TOMM22 TOMM5 TOMM7 TOMM70 TOP2A
TOP3A TOPORS TOR1A TOX4 TPD52L2 TPM2 TPRKB TRA2A TRAF6 TRAK2 TRAPPC12 TRAPPC14 TRAPPC6B TREX1 TRIAP1 TRIM37 TRIM4 TRIM56 TRIP11 TRIP4 TRIP6 TRMT10C TRMT11 TRMT112 TRMT2A
TRMT5 TRMT61B TRNAU1AP TRUB2 TSC1 TSEN2 TSFM TSG101 TSLIG3A TSN TSNAX TSNAX-DISC1 TSR2 TTC17 TTC27 TTC32 TTC33 TTC4 TTC8 TTF1 TTI1 TTPAL TUBA1C TUBGCP5 TUBGCP6
TUFM TVP23B TWNK TXLNA TXNDC9 TYSND1 TYW5 U2SURP UBA1 UBAP2 UBE2B UBE2D2 UBE2G2 UBE2S UBE2T UBE3B UBL5 UBLCP1 UBQLN1 UBXN1 UBXN4 UBXN8 UCHL1 UCHL5 UEVLD
UGDH UGGT1 UGP2 ULK3 UNC45A UNC50 UPF2 UPP1 UQCC3 UQCC5 UQCC6 UQCRB UQCRH URM1 USE1 USP21 USP30 USP39 USPL1 UTP14A UTP15 UTP18 UTP23 UTP25 UTP3
VCP VEZT VGF VIPAS39 VIRMA VMA12 VMP1 VPS28 VPS29 VPS39 VPS4A VPS4B VPS50 VPS51 VPS53 VPS72 VTI1A VTN VTRNA1-1 VTRNA1-2 VTRNA1-3 VTRNA2-1 WARS1 WASHC5 WBP1
WBP4 WDHD1 WDR11 WDR25 WDR27 WDR35 WDR37 WDR4 WDR55 WDR6 WDR62 WDR70 WDR73 WDR83OS WTAP WWOX XPC XRCC5 XRN1 XRN2 XRRA1 XTBD1 YIPF2 YIPF3 YJU2
YKT6 YTHDC1 ZBED11 ZBED8L ZBTB4 ZBTB40 ZBTB43 ZBTB6 ZC3H10 ZC3H15 ZC3H6 ZC3HC1 ZCCHC9 ZDHHC12 ZDHHC6 ZER1 ZFAND2B ZFC3H1 ZFP36L1 ZFP41 ZFPL1 ZKSCAN4 ZMAT2 ZMPSTE24 ZNF133
ZNF140 ZNF16 ZNF205 ZNF207 ZNF213 ZNF221 ZNF225 ZNF227 ZNF23 ZNF251 ZNF252P ZNF254 ZNF26 ZNF268 ZNF282 ZNF3 ZNF335 ZNF35 ZNF394 ZNF398 ZNF408 ZNF410 ZNF417 ZNF425 ZNF45
ZNF460 ZNF461 ZNF526 ZNF546 ZNF569 ZNF575 ZNF576 ZNF584 ZNF587 ZNF621 ZNF622 ZNF629 ZNF653 ZNF689 ZNF692 ZNF696 ZNF707 ZNF747 ZNF75A ZNF76 ZNF770 ZNF778 ZNF786 ZNF79 ZNF8
ZNF805 ZNF830 ZNF837 ZNF846 ZNHIT3 ZSCAN16 ZSCAN21 ZSCAN9 ZSWIM3 ZSWIM6 ZSWIM7 ZSWIM8

Set: BCL3 A549 hg19
